# NFYB (nuclear transcription factor Y subunit beta)

Organism: Homo sapiens
Source: ChEA3, ReMap ChIP-seq library
Content: genes near the strongest ChIP-seq peaks of the factor, merged over experiments

Putative targets (1454):
H2AC4 H2AC7 H3C2 H3C4 H2BC7 H2BC8 H2AC8 H4C5 H3C6 H4C2 H2BC3 H3C3 H4C1 H1-3 H4C4 H3C1 H4C6 PTOV1-AS2 H1-1 TBC1D17 PNKP AKT1S1 MIR4749 H1-2 H1-5
H2AC16 H4C7 PTOV1-AS1 PTOV1 H3C11 H3C7 H4C13 H2BC9 H2BC6 ABCA7 IGFLR1 PSENEN U2AF1L4 STOML2 PIGO LIN37 MIR4999 RAB11B RAB11B-AS1 H2BC5 H2AC15 H1-4 FKBP2 H2BC15 PTMA
DNAJC4 BORCS6 VEGFB MIR1244-1 TMEM107 FANCG KMT2B CNN2 MIR4750 LTBP4 SNORD118 TRPT1 SWSAP1 ADAMTSL5 NUDT22 H3C12 H2AC17 H2BC17 CFL1 H4C12 ZBTB32 HSPB6 PROSER3 ETFB PPP1R14B
LINC01971 H2AX C12orf76 HMBS MAST3 ZNF324 MUS81 IL12RB1 TMEM14C CLDND2 RN7SL636P ECSIT EPOR PCSK4 REEP6 CIRBP SHKBP1 ZNF653 VAMP2 ZNF446 RNU6-2 RN7SL833P CIRBP-AS1 TMEM259 PEDS1
PEDS1-UBE2V1 ATOSB FLAD1 VCP C2CD2L ZNF324B PORCN EBP RTN2 LGALS1 DDA1 PLCB3 PER1 EFEMP2 PIP4P1 H4C11 ABHD8 NKG7 MT-TG MT-ND3 MIR4258 PPM1N MT-TR RNU7-26P MT-ND4L
MT-CO3 MT-ND4 MT-ATP6 MT-ATP8 MT-TK CKS1B KLC3 MT-TH MT-TS2 MT-CO2 MT-TL2 MT-TD MT-TS1 MT-ND5 SHC1 RN7SL385P MT-CO1 MT-TY MT-TC MT-TN MT-TA MT-TW CD37 MT-ND2 MT-TM
MT-TQ MT-TI TOR2A MEF2D PNP MT-ND1 ZNF584 MT-TL1 LENEP MIDN FAM174C NOL12 MT-ND6 MT-TE MT-CYB LINC02560 RPUSD2 MIR1908 GALT SIGMAR1 MT-RNR2 MT-TV DPAGT1 MT-TT ZNF132
MT-TP MIR7974 CTSW PLK5 TECR EEF2K MZF1 CFAP92 CKM PRR14 MT-RNR1 H2AC6 MT-TF H2BC4 SIX5 ODAD1 APEX1 RNF225 ZBTB7B OSGEP H2AC14 H2BC14 RNU6-1337P PRRT2 RHOF
ANGPTL4 EMP3 PAGR1 EFCC1 H3C10 CCDC32 LINC01089 PLPPR2 SETD1B VSIG10L CIC POLR3GL ANKRD34A DM1-AS MRPL34 CYB5B H2AC13 DBP H2BC13 ZNF628 IL11RA SDF2L1 CNN1 FCHO1 MIR6737
SNORD41 VASP ERCC1 PMEL MIR4754 VPS11 RAB5B MIR301B MNT MALAT1 AMN1 HNRNPA1 RPS5 CBX5 MIR130B LSM4 PTRH1 MZF1-AS1 LIX1L CREB3L4 MARCHF2 AURKB UBE2M HSPB1 CDK2
MAZ CRTC2 PDXP SLC39A1 ATP5F1D NFE2 COPZ1 CBX8 CA11 MVP MIR6800 C19orf25 FBXW9 NAT14 PPP1R15A ARHGAP33 ISOC2 COPS7A PIM2 C11orf98 CSKMT SNORA57 FIBP H3C8 DMPK
DCAF15 LINC01623 SLC35A2 APOC1 TMEM14B PLEKHA4 SLC25A25 NAIF1 TRMT112 PRDX5 ZNF689 ST6GALNAC4 ZNF837 ARID3C RN7SL619P FBRS MIR639 SLC25A35 PODNL1 SSC5D TNPO2 ATP5IF1 IL11 NRL HOOK2
DNAJB1 CHMP2A EMC9 PYGO2 KDM6B CCDC85B C19orf38 TMEM88 TMED1 ATRIP PIH1D1 DCAF11 C1QTNF6 FITM1 PSME1 RNU6-781P H2BC10 TTC16 ALDH16A1 PCYT2 LINC01431 PAN2 IL23A NICN1 UQCC3
FERMT3 FZD2 TXNIP SSTR3 MIA MIA-RAB4B CD74 RN7SL364P RN7SL693P SIRT7 MIR7703 RECQL4 MR1 LRRC14 TLE5 GARIN5B RPS2 SNORA64 SNORA10 NDUFB10 SNHG9 RPL3L CCDC116 CBARP INTS5
SNORA78 CDK2AP2 PITPNM1 RN7SL513P ANO8 LBHD1 TUT1 DKKL1 GTPBP3 FOSB ABCB6 RAB4B TERF2 RAB4B-EGLN2 ST6GALNAC6 NXT1 BTN2A1 CYTH2 TMEM205 RNF31 AP4M1 COX6B2 RAB3D PSME2 TMEM190
SESN2 PPFIA3 TEAD2 TRIOBP CCDC51 C19orf73 MCM7 CYB5D1 TMA7 GZF1 RNF151 COTL1 PNPLA2 KMT5C RBM42 SLC6A16 KCTD2 EEF1G RNU6-362P SLC33A2 DNAJC8 H2BC12 H2AC11 H4C9 MIR24-2
H2AC12 H2BC11 MIR27A TBC1D25 CNPY2 CENPU MIR23A ESRRA PPOX MIR3143 RANGRF FKBP8 KXD1 LSM10 NPB ERF RNU4-27P DNASE2 USHBP1 MAFG GANAB ARHGEF19 MILIP YDJC ESYT1
ZC3H10 KIF21B PCNA GGCT ARHGEF15 MIR6807 GPT VMA22 CDS2 FTL MIR6794 KIF22 PGPEP1 IMP4 FADS1 RPL41 BISPR MVB12A BST2 ANKLE1 TULP2 TMEM238 DHPS PSMC4 PIP5KL1
ODF2 AMT ARVCF MIR106B CCDC159 TANGO2 MIR93 YWHAZ AIP RPL28 MIR25 H3-4 NUCB1 DMWD MIR6883 PLEKHG2 HOXC4 ZNF789 TIMM17B GIPC1 RN7SL573P HYOU1 EDF1 PQBP1 APOE
BABAM1 HEXIM1 ZDHHC12 GPR137 TM7SF2 RNU6-950P PBXIP1 ELK1 JTB SLC17A7 ATG9A SERTAD3 HAUS5 ANKZF1 HINFP DCTN3 CENPH ARHGAP45 CRACR2B GCDH SIN3A KLF1 MIR6752 NFE2L1 ALYREF
LIM2 ZNF263 B4GALT3 LINC00921 ACTB LIN7B PRR7 UXT-AS1 COPS6 UXT CATSPERG CATSPERZ PRR19 MIR4530 TMEM150B TBL3 TNFSF9 ZNF771 ZNHIT2 ANAPC11 SNORA52 PRR7-AS1 FLYWCH2 HSD17B14 RASIP1
RNA5SP203 MAMSTR IZUMO1 DENND4B DCTPP1 TLE2 MSRB1 USP21 HDGFL2 ZNF625-ZNF20 ZNF625 TRIR LINC01273 RRM2 CS KCNB1 PNRC2 ZNF552 ETV2 GPR108 MIR6791 HOXC5 EXOSC2 MIR6795 TRIP10
LINC01134 ZFP36 C1orf174 ATP5PD HEXIM2 PDIK1L PIDD1 MIR6805 PIANP MTA2 CUTA PAFAH1B3 RPLP2 MRPL49 PHF20 LRRC24 AP2A1 FAU KNL1 C19orf84 RN7SL685P RTBDN LTN1 MIR615 EFNA2
OCEL1 SRF FLT3LG STK40 NEK7 MIR6719 UBE2V1 H2AC21 BOLA1 MIR6747 RN7SL560P H2AC20 MEFV SEMA6B SYNGAP1 ELAVL3 H2BC21 UBXN6 CALM3 CYSRT1 RHOA P2RX7 PPP5D1P RFX5 DYRK1B
GET3 TMEM230 UBXN1 APOC4 APOC4-APOC2 ZBTB3 CCDC167 SNORA80C TCTA RNA5SP433 COX6B1 UPK1A-AS1 STX6 ACTMAP RFX1 ZNF587B MAST1 ZNF136 RNU6-841P SLBP BAD ZMYND8 PTPN18 SNRPA FOXC2
RNU6-1241P RNF208 UBA52 RNF224 PHF1 FOXC2-AS1 GYS1 SAT2 PKN3 ZNF3 RUVBL2 RPL18 MRPL40 LINC02901 BAX ZNF546 SS18L2 PNPO HOXC8 TCP1 SUOX MRPL18 AMIGO3 SP2-AS1 TMEM129
TRIM28 COPZ2 DNAAF3 POLR2G SPHK2 PPIL2 KRI1 GRWD1 TACC3 TSKS TLE3 MAP2K3 C3 SERTAD1 NKTR LINC02585 GMPPB H2AC25 H2BC26 HNRNPF SMAD6 MIR6793 ZNF77 TMEM143 MIR152
KLHL24 PNRC1 CDKN2D CD151 PPP1R3E SYNGR4 CELSR3 RWDD2B RNU6-782P TRIM17 ZNF785 C8orf82 KANK3 LINC01977 SLC34A3 RN7SL525P FXR2 ZNF213 ZNF200 SEC22C HOMEZ HCG14 MLXIP SIVA1 WDR81
APOC2 BCAT2 MED25 MIR22HG FLYWCH1 BCL2L2 COQ10B ACTR1A DOHH GRPEL1 KCNJ14 TRAF2 HIRA GRN KCNK4 WDR24 MIR6751 LINC01271 NRARP SNORA63C SHBG FOXL1 C22orf39 HSPA1B FUZ
ENO2 CTNND1 HMGN2 CFAP157 ZNF556 NIPAL3 MIR1238 LINC00934 TMEM132B SNORA29 TATDN2 NR2F6 LINC01766 MORN3 MTRFR SUFU CHD8 MIR6799 ZNF20 MIR3188 ZNF213-AS1 ZFAND2A UPK1A SAP130 HMG20B
FEM1A PCK2 MIR4666A ERCC2 SAT1 BTBD18 DNAL4 SUN2 CUL9 EHD1 FDXR MIR22 LINC01563 DDIT4-AS1 RPS16 PRR15L JMJD8 RNU7-140P PA2G4 FMC1-LUC7L2 JUND SUPT5H MIR192 FDFT1 MIR194-2
MEIOSIN GPR84 STAP2 B3GNT3 ADIPOR2 KCNK6 AP2S1 VPS37C PEX16 BCL2L2-PABPN1 PPM1D FADS6 BLVRB CHP1 ATG9B HOXB6 NDUFS2 MPND CABP2 EXD1 HOXB3 CDCA4 INSIG1 ZNF688 MIR194-2HG
STPG1 GSK3A C1orf116 C12orf57 DDIT4 POLRMT SPTBN4 IL2RB MPHOSPH9 ATF4 TMPO RNU7-1 LINC02520 YIF1B ZNF672 KCNK15 FBXL16 ATN1 SH2D3A TMPO-AS1 LBX2 CCDC142 TTC31 LBX2-AS1 MIR210HG
ZBTB26 UBALD2 TRIM11 MIR210 ATP5MF SNX11 DACT3 SYVN1 PSORS1C3 PCGF1 MTFR1 CBX2 EEF2 KCNK15-AS1 ZNF444 MLX FBXO46 ELOVL1 MKNK2 RNA5SP383 PLEKHO2 ATP5MF-PTCD1 MFSD12 PLCD3 PTCD1
LUC7L2 PIF1 DERL1 PFKFB2 ADAMTS4 MIR6750 LMNTD2 TMEM126B FGF22 DPM2 MRPL53 ACBD7 C11orf86 USP16 SNHG32 SHISA7 SEPTIN1 ELOF1 RASSF7 SCAMP3 ZNF627 GMFG DLG2 SAMD4B TUBB4B
TIGD3 POU5F1 HOXC-AS1 ZSWIM4 TMEM221 CBX1 SNORD48 MIR6749 ABCB8 SNORA20 SNORD37 GSTO1 HGH1 TBC1D31 SLC33A1 GDF15 E2F2 GCNT2 TLCD2 RPL13A ZNF253 SLC25A39 INCENP MIR148B ANKS3
CCNB1 DNAAF8 MEN1 FBXL20 DACT3-AS1 HLA-DMA ZNF394 TOB1-AS1 SYT5 BRME1 BRD2 ACBD4 IER5 DHRS7B ZNF500 TOB1 HIF3A SNORD52 IMMT RNU6-1029P PSMC3IP MIR4479 FMC1 RNF157 RN7SL744P
RAC2 STXBP2 CCDC88B CC2D1A WDR83OS CNPY4 TNNI3 MIR6734 TUSC2 METRN MAMDC4 TLX2 PLXNB1 HOXB8 LARGE2 PTPN6 TAF6 GPS2 NFKBIB FUT1 SIRT2 ATG2A MRPL58 BAZ1B EIF5A
HLA-DQA1 TCF19 LINC02255 BRCA1 LAMTOR1 FGF21 RNF223 TBC1D2 NBR1 TAF6L MED29 CDC25B ARMC1 CENPB PAF1 HCN3 RNU6-487P PPP2R5B CFAP43 EIF1 HSPA1A SNORD3J YPEL5 RPL23A PSMD5
GATA2 ROM1 GCHFR BTN3A3 LMTK3 CDK5RAP3 LINC00324 SHB CCHCR1 SOD2-OT1 CLK2 FAM174B H1-6 SNORD42B BYSL MED20 CREBRF RITA1 DDX54 RAB34 BCL10 TMEM160 FZR1 NUDT16 GBA1
HSPA1L ENTREP3 PCP2 CCDC194 TOMM40L IFT122 SRSF3 SACK1E STARD7-AS1 MBD4 STARD7 FOSL1 CELA2B TOMM40 PTPN1 EML3 SUV39H1 RNF40 MIR3652 MTHFSD CFAP119 IRF9 CARM1 PHPT1 CCL27
LRFN1 CLPTM1 C19orf81 SMDT1 ZNF57 MIR5189 MIR7155 HSP90B1 FOXRED2 MIR320E PRR12 ARHGAP4 ANKRD9 ZKSCAN5 RNF113A BTG2 PTK2B MIR5187 TRIM35 BTG2-DT STUB1 ZNF503 UFC1 NOS3 NDUFA1
PRPF40A NAA10 ARL6IP6 SPEF1 SNORD4A SNORD32A NOSIP ZNF503-AS2 TMEM245 GREP1 VAV1 DAPK3 RAB13 ORAI3 MIR4779 RPS10 OGT NUMBL APOA2 RPS10-NUDT3 PKMYT1 SELENOH SRD5A3-AS1 RHOT1 SNX32
PRKACA MIR4793 BRD8 SNORD42A ZFP90 TMEM165 CELA2A GNA11 ZBTB5 EFCAB12 HAPSTR1 MRPL35 TMEM105 SNORD13P1 SNORD4B RBM23 CDC37 RNU6-1201P KIF20A PROCA1 CRYL1 PET100 PRMT5-AS1 ZBTB45 TREX1
NUDT18 AGRN SNORD33 RABGAP1 KLF10 TMEM218 ATG4D GATA2-AS1 LAPTM5 ARRB2 GPD1L RBM8A GMPS XAB2 ZNF17 ACAT2 SLC25A28 LINC01754 NR2C2 BTN2A2 MIR185 ACOT9 MAT2B PHETA2 CDC20
MRTFA RPP38 ABL1 SNORD34 FGD5-AS1 MOGS SEPHS2 HOXC-AS2 SPSB2 MIR4746 RPP38-DT ZNF205 MYDGF MAP4K2 ARHGEF19-AS1 MEF2B FDPS COASY PGP TUBB3 ZNF787 SNORD35A DHX34 PHRF1 ARRDC3
ZNF692 RNU6-1114P BCL7B AHNAK WDR83 CGB2 IER2 EML2 SET MAN2B2 HYAL2 STX10 RNU7-40P PYCR1 FADS2 MAN2B1 SMIM7 LMAN2 RASSF1-AS1 PDE4A ZNRF4 GMPR LYPLA1 NUDT19 ARL16
NEK8 ARRDC3-AS1 COQ7 EP400P1 TPRA1 MCM2 TMEM258 PLK3 NEURL4 B3GAT3 NAGA SMTN LIX1L-AS1 NDOR1 GP9 LRG1 TMEM203 MBOAT1 FBL HACL2 LRRN4CL HGS HOXB5 FEN1 CGB1
ARAF FHOD1 PKLR MIR4736 NXNL1 BAHCC1 ATP6V0A2 ZG16 MED8 RUNDC3A-AS1 MIR611 SLC27A1 LINC01346 TOM1L2 IFFO1 SZT2 DRC3 GAPDH LENG1 ITPKC SNRPD2 UBP1 QPCTL ZNF48 RN7SL836P
CPLANE2 MKRN1 DYNLT4 SH3BP1 WDR25 SLC26A6 LRCH4 PRMT5 TIPE1 RNU6-195P PRKD2 SYCE2 H4C3 DNM2 TMEM38A CLIC4 METTL27 RBM39 POLR2L TPRN BRICD5 POLR1E PITX3 UHRF1 MIR638
EIF3H UTP23 KPNB1 FAM221B ARRDC5 MIR5695 WARS1 NUCB1-AS1 GPR32 AKR1D1 TSPAN4 NR1I3 CREB3L2 KPNA2 BTBD19 SYT3 TXN2 CDCA3 TFAP4 USP5 USP49 GRIN3B BICRA ZNF548 COQ8B
ALDOA CCDC117 MIR142 TLCD3B ZNF776 MIR6786 RALY VRK1 USP2 CALR RNU6-384P HOXC9 NUP93 LINC02522 USP2-AS1 MIR6742 PPP1R7 ENDOG ZFAND6 CNOT3 NOXO1 AGPAT1 GFER PASK ANAPC15
PI4KB BTN3A2 TEDC2 PICALM CAND1 NFYA RPS19BP1 YBX2 TLCD1 RNF44 GBF1 TMEM167A XRCC4 RNF5 TRAPPC6A ZBTB6 MPV17L2 NFATC2IP SON ATP1B2 LINC01841 TSPOAP1 TSPYL2 FCER1G PPARD
MLN KANTR MIR5004 EPHB4 BCL6B NKPD1 SPOUT1 NATD1 BLOC1S3 TMEM126A RNASEH2A DDOST LINC01635 FKBP3 MYC FANCM KIAA2013 RNU5E-4P CARS2 CALCOCO1 ZNF367 RALY-AS1 RMDN3 MIR6721 SLC25A53
FARSA MYL11 ANKRD27 RNU6-317P FGD6 FARSA-AS1 ZBTB47 NUMA1 MIEF1 CASC11 WAS TOE1 AMD1 VEZT VGF MBLAC1 MFRP TTC9C OGG1 AIRIM CDCA8 SLC12A9 SLC25A22 RGS9BP GART
MIR3189 MTMR14 HRC ACADVL HFE FTSJ1 CIMIP2A ZNF384 FBXO24 PHKG2 MRPL12 GTF2IRD1 PABPN1 SSBP3 MIR642A SHARPIN LRTOMT MROH1 MUTYH RNU2-61P USE1 WBP1 CYS1 RASSF1 IQGAP1
CATSPERH VPS29 CDC42BPG NDUFA6-DT ANTKMT WDR97 VPS51 RPS6KA5 DGLUCY TNNT1 NDUFA6 ING1 RBM14 RAB3A LINC02453 RBM14-RBM4 USP48 ZMYND10-AS1 MIR497HG CCER2 TYK2 RBM4 BCKDK RUNDC3A RN7SL153P
LBR LRRC45 ATP6V1E2 MIR6833 MIR6824 PELP1 ZNF764 TBC1D10B DCXR C15orf62 SETD1A ID3 OR2B2 UBE2S E4F1 RAC3 CENPX TP53BP1 LINC02317 CGB3 RAD9B MOSPD3 RAD51B RHBDL1 MAP1A
ZFYVE26 RNF181 DLG4 LINC00642
